Organism: Homo sapiens
Source: miEAA, miRPathDB GO Biological process mature

microRNAs (5):
hsa-miR-494-3p hsa-miR-196b-5p hsa-miR-199a-3p hsa-miR-1255a hsa-miR-1255b-5p

microRNA set: pyrimidine nucleobase metabolic process
